# Progenitor cell, Subventricular zone

Organism: Homo sapiens
Source: CellMarker 2.0
Tissue: Subventricular zone
Condition: normal

Marker genes (6):
- INSM1 (INSM transcriptional repressor 1): experiment (PMID 34737447)
- DLX2 (distal-less homeobox 2): experiment (PMID 34737447)
- GAD2 (glutamate decarboxylase 2): experiment (PMID 34737447)
- DLX5 (distal-less homeobox 5): experiment (PMID 34737447)
- DLX6-AS1 (DLX6 antisense RNA 1): experiment (PMID 34737447)
- ASCL1 (achaete-scute family bHLH transcription factor 1): experiment (PMID 34737447)

Cell Ontology: CL:0011026
Papers: Interneuron origin and molecular diversity in the human fetal brain. Nature neuroscience 2021 (PMID 34737447)
